Organism: Homo sapiens
Source: Harmonizome dataset Reactome Pathways 2024
Set type: pathway
Association: protein-pathway associations from curated pathways
Measurement: association by literature curation

Genes (86):
ACE, ACE2, ACHE, AGT, ANPEP, ATP6AP2, BCHE, CDX2, CES1, CGA, CGB3, CLTRN, CMA1, CPA3, CPB1, CPB2, CPE, CRHR2, CTNNB1, CTSD, CTSG, CTSZ, DPP4, ENPEP, ERO1B,
EXOC1, EXOC2, EXOC3, EXOC4, EXOC5, EXOC6, EXOC7, EXOC8, FFAR1, FFAR4, FSHB, GATA4, GCG, GH1, GHRL, GIP, GNAT3, GNB1, GNB3, GNG13, GPR119, GRP, GZMH, IGF1, INHA,
INHBA, INHBB, INHBC, INHBE, INS, ISL1, KIF5A, KIF5B, KIF5C, KLF4, LEP, LHB, MBOAT4, MME, MYO5A, MYRIP, P4HB, PAX6, PCSK1, PCSK2, PLA2G7, POMC, RAB27A, REN, SEC11A,
SEC11C, SLC30A5, SLC30A8, SPCS1, SPCS2, SPCS3, STX1A, TCF7L2, TSHB, UCN, VAMP2

Gene set: Peptide hormone metabolism
Link: https://reactome.org/PathwayBrowser/#/R-HSA-2980736
